Gene list: Venezuelan equine encephalitis virus protease nsP2 (gene: NS)
Species: Homo sapiens
Database: Enrichr library Virus-Host PPI P-HIPSTer 2020
Set type: human proteins that interact, or are predicted to interact, with a virus or viral protein
Resource: http://phipster.org/

Genes (10):
YWHAG, YWHAQ, YWHAH, ELAVL1, YWHAE, YWHAB, SUMO2, PSMD4, BRCA1, YWHAZ
